decreased heart left ventricle weight
Mus musculus, Mouse Genome Informatics, Mammalian Phenotype annotations of single-gene genotypes

less than average weight of the heart left ventricle compared to the average for a particular population

Identifier: MP:0003916
Synonyms: decreased left ventricle weight; reduced left ventricle weight
Parent terms: is a decreased heart left ventricle size; is a abnormal heart left ventricle weight

Genes whose perturbation gives this phenotype (13):
- Lmna (lamin A): Lmna<Gt(S7-1F1)Sor>/Lmna<Gt(S7-1F1)Sor> PMID:21818413
- Agtr2 (angiotensin II receptor, type 2): Agtr2<tm1Tin>/Y PMID:12390955
- hlb521: hlb521/hlb521
- Scube3 (signal peptide, CUB domain, EGF-like 3): Scube3<m1Mhda>/Scube3<m1Mhda> PMID:27815347
- Hdnr (Hand2 downstream lncRNA): Hdnr<em1Bbr>/Hdnr<em1Bbr> PMID:31784461
- Atcayos (ataxia, cerebellar, Cayman type, opposite strand): Atcayos<em1Bbr>/Atcayos<em1Bbr> PMID:31784461
- Stk39 (serine/threonine kinase 39): Stk39<tm2.1Arte>/Stk39<tm2.1Arte> PMID:25994507
- hlb495: hlb495/hlb495
- Klk1 (kallikrein 1): Klk1<tm1Pmtn>/Klk1<tm1Pmtn> PMID:11226291
- Terc (telomerase RNA component): Terc<tm1Rdp>/Terc<tm1Rdp> PMID:12505991
- hlb520: hlb520/hlb520
- Nkx2-5 (NK2 homeobox 5): Nkx2-5<tm2.1Mwc>/Nkx2-5<+> PMID:28352650
- Tlr2 (toll-like receptor 2): Tlr2<tm1Aki>/Tlr2<tm1Aki> PMID:14656915
